GO term: response to testosterone
Species: Bos taurus
Database: Gene Ontology annotations
Description: Any process that results in a change in state or activity of a cell or an organism (in terms of movement, secretion, enzyme production, gene expression, etc.) as a result of a testosterone stimulus.
Identifier: GO:0033574
Synonyms: response to testosterone stimulus
Parent terms: is a response to lipid; is a response to ketone
Child terms with annotated genes: cellular response to testosterone stimulus (2)
Aspect: biological process
Evidence codes: IEA electronic annotation; ISS sequence or structural similarity

Genes annotated directly (2):
- AR (androgen receptor): involved in, IEA
- NKX3-1 (NK3 homeobox 1): involved in, ISS; IEA

Further genes annotated to more specific terms (1):
- SPP1 (secreted phosphoprotein 1)
